# primary ciliary dyskinesia 21

Organism: Xenopus laevis
Source: Alliance of Genome Resources disease annotations
Evidence codes: IEA electronic annotation

A primary ciliary dyskinesia that is characterized by autosomal recessive inheritance with a missing Nexin link, infantile onset of chronic sinopulmonary infections, and has material basis in homozygous mutation in the DRC1 gene on chromosome 2p23.

Associated genes (1):
- drc1.L (dynein regulatory complex subunit 1 L homeolog): implicated via orthology, IEA based on DRC1 (Hsa)

Identifier: DOID:0110596
Synonyms: CILD21; primary ciliary dyskinesia 21 without situs inversus
Parent terms: is a primary ciliary dyskinesia
